Organism: Escherichia coli K-12 MG1655
Source: iModulonDB, dataset precise278
Method: independent component analysis of an RNA expression compendium
Expression variance explained: 0.10%

Member genes:
- glsA (b0485): glutaminase 1 [Amino acid transport and metabolism]
- ybaT (b0486): putative transporter YbaT [Amino acid transport and metabolism]
- slp (b3506): starvation lipoprotein [Cell wall/membrane/envelope biogenesis]
- dctR (b3507): putative DNA-binding transcriptional regulator DctR [Transcription]
- mdtE (b3513): multidrug efflux pump membrane fusion protein MdtE [Cell wall/membrane/envelope biogenesis]
- mdtF (b3514): multidrug efflux pump RND permease MdtF [Defense mechanisms]
- gadW (b3515): DNA-binding transcriptional dual regulator GadW [Transcription]
- gadX (b3516): DNA-binding transcriptional dual regulator GadX [Transcription]

iModulon: GadWX iModulon
Regulator: GadX and GadW
Function: Acid stress response
Category: Stress Response
Overlap with the known regulon: precision 100%, recall 53%
